Organism: Homo sapiens
Source: CellMarker 2.0
Tissue: Bone marrow
Condition: normal

Marker genes (1):
- Laminin subunit gamma-2: experiment (PMID 12358928)

Cell type: Bone marrow stromal cell, Bone marrow
Cell Ontology: CL:0010001
Papers: Laminin gamma2 chain as a stromal cell marker of the human bone marrow microenvironment. British journal of haematology 2002 (PMID 12358928)
